ZNF773 (zinc finger protein 773)
Homo sapiens, ChEA3 tissue library, brain

Content: genes co-expressed with the factor in samples of this tissue

Co-expressed genes (300):
ZC3H11D, KLRD1, KCNE4, PARP15, CFAP69, HTN1, ARHGAP15, CCDC125, TIGD1, TCAF2, REXO1L1P, SPATA6L, AKR1B15, OPHN1, GADL1, TMEM212, KYNU, CYSLTR1, TOGARAM2, AL023806.1, GALR1, POTEC, FAM228B, ACOT11, ASTN2,
RDH16, ADAM32, TPH2, RP1-76C18.1, ADH4, CLN5, SHISA9, RP11-749H20.3, C4BPB, FAM241A, XAF1, RP11-153M7.3, ASB3, SHPRH, DELEC1, SULT1B1, WDPCP, ANKRD36C, PDE6A, RP11-307A17.2, FRK, MYLK3, EPPIN, REL, IGFL4,
CTCFL, EFCAB3, OPRD1, FBXO15, ACSM2B, LINC02898, ABCC9, RASEF, CTD-2554C21.2, LDHAL6CP, NXNL2, RPAP2, KCNK6, FMO5, IKZF3, FSIP2, CFLAR, AP002962.1, ACSM2A, PCDHA4, HELB, TRAPPC3L, MORC4, CCDC122, TBC1D32,
AGO3, ATP10B, DYNAP, SFT2D2, ZSCAN30, ZNF471, AC008072.1, SPTLC3, ABO, RP11-484L7.2, POU2AF1, IYD, CA5B, ERVW-1, ALPK1, EYS, SLFN12L, RP11-568K15.1, INTU, ZNF562, ORC4, TMEM182, CRACR2A, MIPOL1, CYP3A5,
CSPG4P12, RP11-536C10.3, OLA1P3, ODF2L, LCLAT1, KIR3DX1, CCDC30, HTRA4, NCKAP1L, MCOLN3, ADAMTSL3, CCDC169, TECRL, OPRM1, CYB5R5, RP11-286N22.8, MYOM3, BAZ2B, SLC22A25, NOS1, RNF125, TEX35, HSD17B2, ANKRD36, SLC30A2,
SZT2, KMT2E, NOPCHAP1, SLC5A1, TNFRSF9, DAAM1, ADGRE2, ATP9B, MRPL42, HYAL4, PKD1L2, RP11-526A4.1, RP11-10O17.1, PTGR3, MPV17L, MAB21L3, POLR2J3, CHD9, KPNA5, CASP2, ANKLE1, ABCA9, TMEM45A, KLRK1, ZNF774,
CPN2, APOL4, KCNA7, HLA-DQA1, ABCA6, NIBAN3, EIF4E, ZNF969P, TBC1D8B, HTN3, HDAC9, RP11-455G16.1, KLF8, TMEM33, FYB2, N4BP2L2, PTPN7, HNRNPA1P54, AMD1P4, MCTP2, C2orf68, SHC4, FCRL5, REV3L, RP11-124L9.2,
ZNF670-ZNF695, WTIP, MDM4, ATP8B3, CASP14, ANKRD36BP2, TNRC6B, GTF2IP7, PPIP5K2, TOR1AIP2, AC008565.1, ZNF37A, RAD52, MUC21, CTC-281F24.3, RP5-1000K24.2, TPTEP1, SCART1, CYB5R4, PTGIR, BLOC1S6, SIGLEC10, C4orf36, FBXO48, TMEM236,
DNAJC10, PUS7L, PHC3, NEDD4, ASB4, GBP4, B4GALNT2, ALG11, TMPRSS4, EFCAB6, C8orf34, SLC35A3, GSTO2, ANKRD10, C1orf56, RP11-453N18.1, ZNF793, GRAMD4P3, THUMPD1, CFAP54, BROX, LILRA2, ZNF785, RPS6KA5, ANKRD20A19P,
RGPD5, ZNF382, AL365202.1, SERPINA10, HCAR1, FER1L5, GLB1L3, RP11-74M13.4, TRA2A, PHIP, TRIM72, KIAA2012, IQCF3, HERC4, C2CD3, CAPS2, NEMF, ARL17B, ZNF225, UBA6, PGBD4, CCL28, AC109486.1, NOX5, C2orf81,
RBM6, LRRC74B, F2RL3, SLC14A2, MCOLN2, GCSAML, VNN3P, POC1B, INTS6, ZNF814, UGT2A1, GGT6, ZNF638, AC009060.1, PNISR, POU5F2, SHISAL2A, WFDC1, ZNF19, STRN3, WHAMMP3, RP11-646I6.3, MX2, SMARCA5, KIAA1328,
PATE4, PPP1R12A, NUGGC, ZNF891, PEAK1, SNX29P2, PLEKHA5, DOCK8, MR1, KANSL1L, GIPR, CYP1A2, DNM1P46, GLIPR1L2, LHFPL5, DCLRE1C, TCF23, CATSPERB, CRLF3, EFHC1, TMEM154, CSNK1A1, KIF27, SACK1F, TNFAIP8
